Organism: Mus musculus
Source: miEAA, miRTarBase mature

microRNAs (1):
mmu-miR-34a-5p

microRNA set: FNDC5
